Gene set: Nucleotide excision repair
Species: Caenorhabditis elegans
Database: WormEnrichr library KEGG 2019
Set type: genes taking part in a curated pathway

Genes (37):
cdk-7, csb-1, cul-4, cyh-1, ddb-1, ercc-1, F44B9.8, gtf-2H1, gtf-2H2C, gtf-2H3, gtf-2H4, gtf-2H5, lig-1, mnat-1, pcn-1, pold-1, pold-2, pole-1, pole-2, pole-3, pole-4, R04F11.3, rad-23, rbx-1, rfc-1,
rfc-2, rfc-3, rfc-4, rpa-1, rpa-2, rpa-4, xpa-1, xpb-1, xpc-1, xpd-1, xpf-1, xpg-1
